# increased total retina thickness

Organism: Mus musculus
Source: Mouse Genome Informatics, Mammalian Phenotype annotations of single-gene genotypes

increased width of the retina through the center plane

Genes whose perturbation gives this phenotype (22):
- Mettl23 (methyltransferase like 23): Mettl23<em1(IMPC)Hmgu>/Mettl23<em1(IMPC)Hmgu>
- Lca5l (Leber congenital amaurosis 5-like): Lca5l<em1(IMPC)Ics>/Lca5l<em1(IMPC)Ics>
- Cdsn (corneodesmosin): Cdsn<tm1b(EUCOMM)Hmgu>/Cdsn<+>
- Ppp4r3b (protein phosphatase 4 regulatory subunit 3B): Ppp4r3b<tm1b(EUCOMM)Hmgu>/Ppp4r3b<tm1b(EUCOMM)Hmgu>
- Aqp6 (aquaporin 6): Aqp6<tm1b(EUCOMM)Hmgu>/Aqp6<tm1b(EUCOMM)Hmgu>
- Scrib (scribbled planar cell polarity): Scrib<Crc>/Scrib<Crc> PMID:10862153
- 9930012K11Rik (RIKEN cDNA 9930012K11 gene): 9930012K11Rik<tm2b(EUCOMM)Hmgu>/9930012K11Rik<tm2b(EUCOMM)Hmgu>
- Nlrp2 (NLR family, pyrin domain containing 2): Nlrp2<tm1b(KOMP)Wtsi>/Nlrp2<tm1b(KOMP)Wtsi>
- Wipi2 (WD repeat domain, phosphoinositide interacting 2): Wipi2<em1(IMPC)Bay>/Wipi2<+>
- Uso1 (USO1 vesicle docking factor): Uso1<em1(IMPC)Bay>/Uso1<+>
- Hnf4a (hepatic nuclear factor 4, alpha): Hnf4a<tm1b(EUCOMM)Hmgu>/Hnf4a<+>
- Frem2 (Fras1 related extracellular matrix protein 2): Frem2<em1Hali>/Frem2<em2Hali> PMID:30802441
- Arhgef40 (Rho guanine nucleotide exchange factor 40): Arhgef40<em1(IMPC)Bay>/Arhgef40<em1(IMPC)Bay>
- Eif4g1 (eukaryotic translation initiation factor 4, gamma 1): Eif4g1<em1(IMPC)Hmgu>/Eif4g1<+>
- Prox1 (prospero homeobox 1): Prox1<tm1Gco>/Prox1<+> PMID:12692551
- Crybb1 (crystallin, beta B1): Crybb1<em1(IMPC)Bay>/Crybb1<em1(IMPC)Bay>
- Clpsl2 (colipase-like 2): Clpsl2<em1(IMPC)Bay>/Clpsl2<em1(IMPC)Bay>
- Cacng7 (calcium channel, voltage-dependent, gamma subunit 7): Cacng7<em1(IMPC)Bay>/Cacng7<em1(IMPC)Bay>
- Gli3 (GLI-Kruppel family member GLI3): Gli3<Xt>/Gli3<Xt> PMID:6049666
- Aldh1a3 (aldehyde dehydrogenase family 1, subfamily A3): Aldh1a3<tm1Gdu>/Aldh1a3<tm1Gdu> PMID:16611695
- Ambra1 (autophagy/beclin 1 regulator 1): Ambra1<em1(IMPC)Bay>/Ambra1<+>
- Mab21l1 (mab-21-like 1): Mab21l1<tm1Nao>/Mab21l1<tm1Nao> PMID:12642482

Identifier: MP:0011964
Synonyms: increased total retinal thickness
Parent terms: is a abnormal total retina thickness
